# Ever smoked 20160

Organism: Homo sapiens
Source: Enrichr library UK Biobank GWAS v1
Set type: genes mapped to variants associated with a trait
Resource: https://www.ukbiobank.ac.uk/tag/gwas/

Genes (57):
PTCD1, PRR34, POLG, MICA, KIF2B, DLGAP2, PCDH17, LSAMP, TOX, REST, LIN7C, RARB, RNF144B, CTTNBP2, OR51E1, ELFN1, ATXN2, BRINP3, FMR1NB, PJA1, EYS, H3C11, UBA7, SEC61B, ZEB2,
WDR6, TPM3, GBE1, CADM2, POM121L12, POU3F2, SDK1, NUDT12, OR5A1, RPL6, NEGR1, PDCD6IP, TMEM182, BCL11A, TENM3, CLEC18A, TENM2, RUNX1T1, AS3MT, PTPRG, SIX3, UGT2A1, DCC, GAPVD1, DHODH,
CDCA7, NPIPA8, REV3L, A3GALT2, NCAM1, GGACT, SCAP
